Organism: Homo sapiens
Source: miEAA, NPInter mature

microRNAs (15):
hsa-miR-145-3p hsa-miR-154-3p hsa-miR-193b-3p hsa-miR-221-3p hsa-miR-25-3p hsa-miR-367-3p hsa-miR-4458 hsa-miR-4500 hsa-miR-485-3p hsa-miR-487a-3p hsa-miR-504-5p hsa-miR-5195-3p hsa-miR-539-3p hsa-miR-6884-5p hsa-miR-92a-1-5p

microRNA set: ZNF814
